blepharocheilodontic syndrome 2
Homo sapiens, Alliance of Genome Resources disease annotations

A blepharocheilodontic syndrome that has material basis in heterozygous mutation in the CTNND1 gene on chromosome 11q12.

Identifier: DOID:0080346
Synonyms: BCDS2; CTNND1-related condition
Parent terms: is a blepharocheilodontic syndrome
Evidence codes: IAGP association of genotype and phenotype

Associated genes (1):
- CTNND1 (catenin delta 1): implicated, IAGP
